Organism: Drosophila melanogaster
Source: Alliance of Genome Resources disease annotations
Evidence codes: IEA electronic annotation

Associated genes (1):
- Tbcd (Tubulin-binding cofactor D): implicated, CEC (Tbcd<1>) PMID:27666374 | implicated via orthology, IEA based on TBCD (Hsa)

Disease: early onset progressive encephalopathy with brain atrophy and thin corpus callosum
An autosomal recessive intellectual developmental disorder characterized by onset at birth or in infancy of developmental delay, intellectual disability, seizures, secondary hypomyelination, cerebral atrophy, and thin corpus callosum that has material basis in homozygous or compound heterozygous mutation in the TBCD gene on chromosome 17q25.
Identifier: DOID:0070423
Synonyms: EARLY-ONSET PROGRESSIVE DIFFUSE BRAIN ATROPHY-MICROCEPHALY-MUSCLE WEAKNESS-OPTIC ATROPHY SYNDROME; PEBAT; TBCD-related condition; TBCD-RELATED DISORDERS
Parent terms: is a autosomal recessive intellectual developmental disorder; is a Atrophy; is a Nervous System Malformations
